Phenotype: decreased protein localization to kinetochore during vegetative growth
Species: Schizosaccharomyces pombe
Database: PomBase single-locus phenotype annotations
Description: A cell phenotype observed in the vegetative growth phase of the life cycle in which the localization of a protein to the kinetochore of a chromosome is decreased.
Identifier: FYPO:0002902
Synonyms: decreased protein localisation to kinetochore during vegetative growth; reduced protein localization to kinetochore during vegetative growth
Parent terms: is a abnormal protein localization to kinetochore during vegetative growth
Child terms with annotated genes: abolished protein localization to kinetochore during vegetative growth (24); decreased protein localization to kinetochore during mitotic M phase (16)

Genes whose perturbation gives this phenotype (20):
- spc7 (outer kinetochore KNL network protein, KNL-1 family member, blinkin, Spc7): spc7-9MA (amino_acid_mutation, Not assayed or wild type, microscopy) PMID:22521786; spc7-9TA (amino_acid_mutation, Not assayed or wild type, microscopy) PMID:22521786; spc7-23 (nucleotide_mutation, Not assayed or wild type, microscopy) PMID:16855021
- mis17 (kinetochore protein Mis17): mis17-362 (amino_acid_mutation, Not assayed or wild type, microscopy) PMID:15369671; mis17-362 (amino_acid_mutation, Not assayed or wild type, microscopy) PMID:21445296; mis17-262 (unknown, Not assayed or wild type, microscopy) PMID:16855021
- mis15 (kinetochore protein Mis15): mis15-68 (amino_acid_mutation, Not assayed or wild type, microscopy) PMID:16855021; mis15-68 (amino_acid_mutation, Not assayed or wild type, microscopy) PMID:15369671
- ndc80 (protein Ndc80): ndc80-NH12 (amino_acid_mutation, Not assayed or wild type, microscopy) PMID:25472718
- mis19 (protein Mis19): mis19-1 (amino_acid_mutation, Not assayed or wild type, microscopy) PMID:15369671
- mis12 (MIS12/MIND complex Mis12): mis12-537 (amino_acid_mutation, Not assayed or wild type, microscopy) PMID:17352737; mis12-537 (amino_acid_mutation, Not assayed or wild type, microscopy) PMID:15369671
- mis18 (kinetochore protein Mis18): mis18-262 (amino_acid_mutation, Not assayed or wild type, microscopy) PMID:15369671
- mis6 (centromere connector protein mis6): mis6-302 (amino_acid_mutation, Not assayed or wild type, microscopy) PMID:16855021; mis6-302 (amino_acid_mutation, Not assayed or wild type, microscopy) PMID:12719471; mis6-302 (amino_acid_mutation, Not assayed or wild type, microscopy) PMID:15930132; 2 more
- cnp1 (centromere-specific histone H3 CENP-A): cnp1-1 (amino_acid_mutation, Not assayed or wild type, microscopy) PMID:15369671
- sim4 (kinetochore protein sim4): sim4-193 (unknown, Not assayed or wild type, microscopy) PMID:12719471; sim4+ (wild_type, Knockdown, microscopy) PMID:15930132; sim4delta (deletion, microscopy) PMID:15930132
- hst4 (histone deacetylase, Sirtuin family, NAD-dependent Hst4): hst4delta (deletion, Other) PMID:23084836
- cnp20 (centromere receptor protein cnp20): cnp20-ts1 (unknown, Not assayed or wild type, microscopy) PMID:19758558
- mis16 (histone H4 chaperone, CENP-A recruiting complex CENP-A chaperone Mis16): mis16-53 (unknown, Not assayed or wild type, microscopy) PMID:15369671
- cnp3 (centromere protein): cnp3delta (deletion, microscopy) PMID:19758558
- nuf2 (protein Nuf2): nuf2-1 (unknown, Not assayed or wild type, microscopy) PMID:15930132; nuf2-1 (unknown, Not assayed or wild type, microscopy) PMID:17352737
- ark1 (aurora kinase): ark1-K118R (amino_acid_mutation, Overexpression, microscopy) PMID:18362178
- clp1 (Cdc14 family protein phosphatase Clp1): clp1delta (deletion, microscopy) PMID:15525536
- mis14 (MIS12/MIND complex Mis14/Nsl1): mis14-271 (amino_acid_mutation, Not assayed or wild type, microscopy) PMID:15369671
- fta1 (kinetochore protein fta1): fta1-ts (unknown, Not assayed or wild type, microscopy) PMID:19758558
- bir1 (survivin Bir1): cut17-275 (amino_acid_mutation, Not assayed or wild type, microscopy) PMID:18362178

Further genes annotated to more specific terms (20):
ask1, mis13, sos7, alp14, csi1, dad1, bub1, mde4, dad2, mph1, cdc13, mad3, fta2, mad2, dis1, mis4, mal2, mad1, cdc2, bub3
